# Absent Outer Ear MP:0005579

Organism: Mus musculus
Source: Enrichr library MGI Mammalian Phenotype Level 4 2024
Set type: genes associated with a phenotype
Resource: http://www.informatics.jax.org/

Genes (9):
Edn1, Eya1, Foxi3, Frem2, Hoxa2, Irf6, Tbx1, Pax8, Tfap2a
